# abnormality of the femur

Organism: Homo sapiens
Source: Harmonizome dataset HPO Gene-Disease Associations
Set type: phenotype
Association: gene-phenotype associations by mapping disease genes to disease phenotypes
Measurement: association by data aggregation

Abnormality of the femur. (Human Phenotype Ontology, HP_0002823)

Genes (130):
- VDR (vitamin D receptor)
- COL11A2 (collagen type XI alpha 2 chain)
- SULF1 (sulfatase 1)
- PALB2 (partner and localizer of BRCA2)
- RUNX2 (RUNX family transcription factor 2)
- TRAPPC2 (trafficking protein particle complex subunit 2)
- SLCO5A1 (solute carrier organic anion transporter family member 5A1)
- RPS6KA3 (ribosomal protein S6 kinase A3)
- SMARCAL1 (SNF2 related chromatin remodeling annealing helicase 1)
- PRG4 (proteoglycan 4)
- BHLHA9 (basic helix-loop-helix family member a9)
- FANCL (FA complementation group L)
- FLNA (filamin A)
- SEMA3E (semaphorin 3E)
- ERCC4 (ERCC excision repair 4, endonuclease catalytic subunit)
- PLOD3 (procollagen-lysine,2-oxoglutarate 5-dioxygenase 3)
- GNPTG (N-acetylglucosamine-1-phosphate transferase subunit gamma)
- COL10A1 (collagen type X alpha 1 chain)
- POC1A (POC1 centriolar protein A)
- FANCD2 (FA complementation group D2)
- DYM (dymeclin)
- SETBP1 (SET binding protein 1)
- CLCN5 (Cl-/H+ antiporter 5)
- TGFB3 (transforming growth factor beta 3)
- FANCG (FA complementation group G)
- DYNC2H1 (dynein cytoplasmic 2 heavy chain 1)
- FANCM (FA complementation group M)
- RET (ret proto-oncogene)
- ATP7A (ATPase copper transporting alpha)
- GLB1 (galactosidase beta 1)
- PCNT (pericentrin)
- GPC6 (glypican 6)
- EZH2 (enhancer of zeste 2 polycomb repressive complex 2 subunit)
- BMPR1B (bone morphogenetic protein receptor type 1B)
- FANCI (FA complementation group I)
- COL1A1 (collagen type I alpha 1 chain)
- ZBTB16 (zinc finger and BTB domain containing 16)
- FANCB (FA complementation group B)
- CHST3 (carbohydrate sulfotransferase 3)
- PHEX (phosphate regulating endopeptidase X-linked)
- XYLT1 (xylosyltransferase 1)
- MATN3 (matrilin 3)
- WNT7A (Wnt family member 7A)
- FLNB (filamin B)
- RNU4ATAC (RNA, U4atac small nuclear)
- SOX9 (SRY-box transcription factor 9)
- ADAMTSL2 (ADAMTS like 2)
- EXT2 (exostosin glycosyltransferase 2)
- ANKRD11 (ankyrin repeat domain 11)
- TCIRG1 (T cell immune regulator 1, ATPase H+ transporting V0 subunit a3)
- HSPG2 (heparan sulfate proteoglycan 2)
- NEK8 (NIMA related kinase 8)
- AGPS (alkylglycerone phosphate synthase)
- GALNS (galactosamine (N-acetyl)-6-sulfatase)
- MMP9 (matrix metallopeptidase 9)
- MEGF8 (multiple EGF like domains 8)
- FGFR2 (fibroblast growth factor receptor 2)
- ACVR1 (activin A receptor type 1)
- ACAN (aggrecan)
- PSAP (prosaposin)
- FKBP10 (FKBP prolyl isomerase 10)
- TRPV4 (transient receptor potential cation channel subfamily V member 4)
- GBA1 (glucosylceramidase beta 1)
- ORC6 (origin recognition complex subunit 6)
- FBN1 (fibrillin 1)
- FANCE (FA complementation group E)
- MGAT2 (alpha-1,6-mannosyl-glycoprotein 2-beta-N-acetylglucosaminyltransferase)
- SIL1 (SIL1 nucleotide exchange factor)
- B4GALT7 (beta-1,4-galactosyltransferase 7)
- IFT140 (intraflagellar transport 140)
- CCN6 (cellular communication network factor 6)
- SLC26A2 (solute carrier family 26 member 2)
- FANCA (FA complementation group A)
- TBXAS1 (thromboxane A synthase 1)
- COL11A1 (collagen type XI alpha 1 chain)
- SCARF2 (scavenger receptor class F member 2)
- PCYT1A (phosphate cytidylyltransferase 1A, choline)
- POR (cytochrome p450 oxidoreductase)
- ANKH (ANKH inorganic pyrophosphate transport regulator)
- ATRX (ATRX chromatin remodeler)
- IDUA (alpha-L-iduronidase)
- CYP2R1 (cytochrome P450 family 2 subfamily R member 1)
- KIF22 (kinesin family member 22)
- EXT1 (exostosin glycosyltransferase 1)
- MMP13 (matrix metallopeptidase 13)
- COL1A2 (collagen type I alpha 2 chain)
- CYP27B1 (cytochrome P450 family 27 subfamily B member 1)
- BRIP1 (BRCA1 interacting DNA helicase 1)
- CHD7 (chromodomain helicase DNA binding protein 7)
- FANCF (FA complementation group F)
- GDF5 (growth differentiation factor 5)
- CRTAP (cartilage associated protein)
- PLOD2 (procollagen-lysine,2-oxoglutarate 5-dioxygenase 2)
- COL2A1 (collagen type II alpha 1 chain)
- SLC39A13 (solute carrier family 39 member 13)
- ERCC6 (ERCC excision repair 6, chromatin remodeling factor)
- CTC1 (CST telomere replication complex component 1)
- ABCC9 (ATP binding cassette subfamily C member 9)
- LBR (lamin B receptor)
- CDC6 (cell division cycle 6)
- IHH (Indian hedgehog signaling molecule)
- CANT1 (calcium activated nucleotidase 1)
- BRCA2 (BRCA2 DNA repair associated)
- PLEKHM1 (pleckstrin homology and RUN domain containing M1)
- TBX4 (T-box transcription factor 4)
- RAD51C (RAD51 paralog C)
- RAB23 (RAB23, member RAS oncogene family)
- GLA (galactosidase alpha)
- RAB33B (RAB33B, member RAS oncogene family)
- FUCA1 (alpha-L-fucosidase 1)
- SBDS (SBDS ribosome maturation factor)
- P3H1 (prolyl 3-hydroxylase 1)
- FGFR3 (fibroblast growth factor receptor 3)
- TGFB1 (transforming growth factor beta 1)
- B3GALT6 (beta-1,3-galactosyltransferase 6)
- TRIP11 (thyroid hormone receptor interactor 11)
- COMP (cartilage oligomeric matrix protein)
- SHOX (SHOX homeobox)
- LMX1B (LIM homeobox transcription factor 1 beta)
- SLC34A3 (solute carrier family 34 member 3)
- DYNC2I1 (dynein 2 intermediate chain 1)
- GJA1 (gap junction protein alpha 1)
- SERPINF1 (serpin family F member 1)
- TRPS1 (transcriptional repressor GATA binding 1)
- FANCC (FA complementation group C)
- EIF2AK3 (eukaryotic translation initiation factor 2 alpha kinase 3)
- MAN2B1 (mannosidase alpha class 2B member 1)
- RBM8A (RNA binding motif protein 8A)
- SLX4 (SLX4 structure-specific endonuclease subunit)
- CREBBP (CREB binding lysine acetyltransferase)

Link: http://compbio.charite.de/hpoweb/showterm?id=HP:0002823
